Gene list: GOBP_POSITIVE_REGULATION_OF_BINDING
Species: Mus musculus
Database: MSigDB 2026.2.Mm, GO biological process
Description: positive regulation of binding
Exact source: GO:0051099

Members (25):
- Foxc1 (forkhead box C1)
- Trim21 (tripartite motif-containing 21)
- Egf (epidermal growth factor)
- Eif2b1 (eukaryotic translation initiation factor 2B, subunit alpha)
- Hipk1 (homeodomain interacting protein kinase 1)
- Sirt2 (sirtuin 2)
- Dph3 (diphthamine biosynthesis 3)
- Pou4f2 (POU domain, class 4, transcription factor 2)
- Nvl (nuclear VCP-like)
- Eif2s1 (eukaryotic translation initiation factor 2, subunit 1 alpha)
- Hipk2 (homeodomain interacting protein kinase 2)
- Ripor2 (RHO family interacting cell polarization regulator 2)
- Gpsm1 (G-protein signalling modulator 1 (AGS3-like, C. elegans))
- Pou4f1 (POU domain, class 4, transcription factor 1)
- Tgfb2 (transforming growth factor, beta 2)
- Hes1 (hes family bHLH transcription factor 1)
- Ripor1 (RHO family interacting cell polarization regulator 1)
- Gata3 (GATA binding protein 3)
- Rapgef2 (Rap guanine nucleotide exchange factor (GEF) 2)
- Txn1 (thioredoxin 1)
- Agrn (agrin)
- Ddx11 (DEAD/H box helicase 11)
- Hipk3 (homeodomain interacting protein kinase 3)
- Usp9x (ubiquitin specific peptidase 9, X chromosome)
- Eif2b4 (eukaryotic translation initiation factor 2B, subunit 4 delta)
